# TPKI-65

Organism: Homo sapiens
Source: Probes & Drugs

Targets (4):
- EGFR (epidermal growth factor receptor): cellular pActivity 8.24
- ERBB2 (erb-b2 receptor tyrosine kinase 2): cellular pActivity 8.24
- ERBB3 (erb-b2 receptor tyrosine kinase 3): cellular pActivity 8.24
- ERBB4 (erb-b2 receptor tyrosine kinase 4): cellular pActivity 8.24
